MP_ABNORMAL_KNEE_MORPHOLOGY
Mus musculus, MSigDB 2026.2.Mm, Mammalian Phenotype Ontology

any structural anomaly of the segment of the hindlimb that corresponds to the joint connecting a hindlimb stylopod and zeugopod

Exact source: MP:0030881

Members (24):
Asah1, Bmal1, Bpnt2, Ccn3, Col11a1, Col1a2, Col9a1, Enpp1, Fgf9, Flnb, Foxc1, Fstl1, Gdf5, Hoxd10, Lmx1b, Pbx4, Pcsk5, Phex, Pitx1, Plod2, Rhobtb3, Tbx4, Zbtb16, Zeb1
